Disease: maturity-onset diabetes of the young type 9
Species: Rattus norvegicus
Database: Alliance of Genome Resources disease annotations
Description: A maturity-onset diabetes of the young that has material basis in heterozygous mutation in the PAX4 gene on chromosome 7q32.1.
Identifier: DOID:0111107
Synonyms: MODY9
Parent terms: is a maturity-onset diabetes of the young
Evidence codes: IEA electronic annotation

Associated genes (1):
- Pax4 (paired box 4): implicated via orthology, IEA based on PAX4 (Hsa)
